# PD230149

Organism: Homo sapiens
Source: Probes & Drugs

Targets (12):
- FBXO3 (F-box protein 3): biochemical pActivity 4.85
- FFP: biochemical pActivity 4.05
- KDM4E (lysine demethylase 4E): biochemical pActivity 5.5
- L3MBTL1 (L3MBTL histone methyl-lysine binding protein 1): biochemical pActivity 4.4
- MAPT (microtubule associated protein tau): biochemical pActivity 5.22
- METAP1 (methionyl aminopeptidase 1): biochemical pActivity 4.54
- NPC1 (NPC intracellular cholesterol transporter 1): biochemical pActivity 5.8
- NPSR1 (neuropeptide S receptor 1): biochemical pActivity 4.9
- PHKA2 (phosphorylase kinase regulatory subunit alpha 2): biochemical pActivity 4.85
- RAB9A (RAB9A, member RAS oncogene family): biochemical pActivity 5.6
- RORC (RAR related orphan receptor C): biochemical pActivity 5.5
- SGSM3 (small G protein signaling modulator 3): biochemical pActivity 6.79
